Organism: Mus musculus
Source: TFLink, small- and large-scale evidence (part 2 of 2)

Targets, continued:
Mrpl44 Mrpl45 Mrpl46 Mrpl48 Mrpl49 Mrpl50 Mrpl52 Mrpl54 Mrpl57 Mrpl58 Mrpl9 Mrps10 Mrps11 Mrps14 Mrps15 Mrps18a Mrps18c Mrps28 Mrps31 Mrps33 Mrps6 Mrps7 Ms4a6b Msantd2 Msantd3
Msh2 Msh3 Msh6 Msl1 Msl2 Msln Msmo1 Msn Msrb1 Msrb3 Mst1r Mt1 Mta2 Mtbp Mtch1 Mtch2 Mtcp1 Mtdh Mterf3 Mterf4 Mtf2 Mtfr1 Mtfr1l Mtg2 Mthfd1l
Mthfd2l Mthfr Mthfs Mthfsl Mtif3 Mtln Mtmr1 Mtmr10 Mtmr11 Mtmr12 Mtmr14 Mtmr2 Mtmr3 Mtmr9 Mtnap1 Mto1 Mtpn Mtres1 Mtss2 Mturn Mtus1 Mtx1 Mtx2 Mtx3 Muc1
Mus81 Mustn1 Mutyh Mvb12a Mvk Mvp Mxd1 Mxd3 Mxi1 Mxra7 Mxra8 Mybl2 Myc Mycbp2 Mycn Myg1 Myh10 Myh9 Myl12b Myl4 Myl6 Mylip Mynn Myo10 Myo18a
Myo19 Myo1b Myo1c Myo6 Myo9a Myo9b Myof Myorg Myrf Myzap Mzt2 N4bp1 N4bp2 N4bp2l2 N4bp3 Naa10 Naa12 Naa16 Naa20 Naa25 Naa30 Naa35 Naa38 Naa40 Nab2
Nabp1 Nabp2 Nacc1 Nacc2 Nadk Nadsyn1 Naf1 Naga Nagk Nampt Nanos1 Nanp Nap1l1 Napa Napb Napg Narf Nars1 Nars2 Nasp Nat2 Nat9 Natd1 Nav2 Nav3
Naxd Naxe Nbas Nbea Nbeal2 Nbr1 Ncald Ncam1 Ncapg Ncapg2 Ncbp1 Ncbp2 Ncbp2as2 Ncdn Nceh1 Nckap1 Nckap5 Nckap5l Ncln Ncoa1 Ncoa2 Ncoa4 Ncoa5 Ncoa6 Ncoa7
Ncstn Ndc1 Nde1 Ndel1 Ndor1 Ndrg1 Ndrg4 Ndst3 Ndufa1 Ndufa11 Ndufa12 Ndufa3 Ndufa5 Ndufa9 Ndufaf1 Ndufaf3 Ndufaf4 Ndufaf5 Ndufaf6 Ndufaf7 Ndufb10 Ndufb11b Ndufb4 Ndufb5 Ndufb6
Ndufb7 Ndufb8 Ndufs1 Ndufs2 Ndufs3 Ndufs7 Ndufs8 Ndufv1 Ndufv2 Neb Necab3 Necap2 Nectin1 Nectin2 Nectin3 Nedd1 Nedd4 Nedd4l Nedd8 Nedd9 Neil3 Nek11 Nek2 Nek3 Nek7
Nek8 Nelfb Nemp1 Nemp2 Nes Net1 Neu3 Neurl1b Nexn Nf2 Nfat5 Nfe2l1 Nfe2l2 Nfic Nfil3 Nfix Nfkb2 Nfkbia Nfkbib Nfkbie Nfkbiz Nfu1 Nfx1 Nfya Nfyc
Ngdn Ngly1 Ngrn Nherf1 Nhlrc3 Nhp2 Nhs Niban2 Nid1 Nid2 Nif3l1 Nin Ninj1 Ninl Nip7 Nipal1 Nipbl Nipsnap2 Nipsnap3a Nit1 Nit2 Nkain4 Nkap Nkapl Nkd1
Nkiras1 Nkiras2 Nkrf Nle1 Nlgn2 Nln Nmbr Nme1 Nme4 Nmnat1 Nmnat2 Nmt2 Nnat Noa1 Noazfp Noc2l Noc3l Noc4l Nod1 Nod2 Nol10 Nol11 Nol12 Nol4 Nol4l
Nol7 Nol8 Nol9 Nolc1 Nom1 Nomo1 Nop14 Nop16 Nop2 Nop56 Nopchap1 Nosip Notch1 Noxo1 Npc1 Npc2 Npdc1 Npepps Nphp4 Npm3 Npnt Nppb Nprl2 Nprl3 Nptxr
Nqo1 Nr1d1 Nr1d2 Nr1h2 Nr1h3 Nr2c2 Nr2c2ap Nr2f6 Nr4a1 Nr4a2 Nr6a1 Nradd Nrarp Nras Nrbf2 Nrbp1 Nrde2 Nrep Nrg2 Nrip3 Nrp1 Nrp2 Nrtn Nrxn2 Nsa2
Nsd2 Nsfl1c Nsl1 Nsmce1 Nsmce2 Nsmf Nsun4 Nsun6 Nt5c Nt5c2 Nt5dc1 Nt5dc3 Nt5m Nthl1 Ntmt1 Ntn1 Ntn3 Ntn4 Ntrk1 Nuak1 Nuak2 Nub1 Nubp1 Nubp2 Nucb1
Nucks1 Nucleolin Nudc Nudt1 Nudt18 Nudt22 Nudt7 Nudt9 Nuf2 Numb Numbl Nup107 Nup133 Nup153 Nup188 Nup205 Nup35 Nup37 Nup54 Nup93 Nupr1 Nupr2 Nusap1 Nutf2 Nvl
Nxf1 Nxn Nxpe2 Nxpe3 Nxph4 Nxt1 Nxt2 Nyap1 Oaf Oard1 Oas3 Oaz1 Oaz2 Obsl1 Ocel1 Ociad1 Ocrl Odad4 Odam Odc1 Odf2 Odf2l Odr4 Oga Ogdh
Ogdhl Ogfod2 Ogfr Ogfrl1 Ogg1 Ogt Ola1 Olfm1 Olr1 Omd Onecut3 Opa1 Opa3 Oplah Opn3 Optn Or13g1 Or14c46 Or1j15 Or4a47 Or4p20 Or52e8b Or52z14 Or5aq7 Or5d18
Or5m9b Or5t5 Or5w14 Or7a40 Or8b101 Or9g4b Orai1 Orai3 Orc1 Orc2 Orc4 Orc5 Orc6 Os9 Osbp Osbp2 Osbpl10 Osbpl11 Osbpl1a Osbpl2 Osbpl3 Osbpl5 Osbpl6 Osbpl7 Osbpl9
Oser1 Osgin1 Osmr Ost4 Ostm1 Otop2 Otub1 Otud1 Otud3 Otud5 Otud6b Otud7b Otulinl Otx1 Ovca2 Oxct1 Oxnad1 Oxr1 Oxsm Oxsr1 P2rx4 P2rx7 P2ry10b P2ry2 P3h1
P3h4 P4ha2 Pa2g4 Pabpc1 Pabpc1l Pabpc4 Pabpn1 Pacc1 Pacrg Pacrgl Pacs1 Pacs2 Pacsin2 Pacsin3 Paf1 Pafah1b1 Pafah1b2 Pafah1b3 Pafah2 Pag1 Pagr1b Paics Paip2 Paip2b Pak1ip1
Pak2 Pak4 Pakap Palb2 Pald1 Palld Pals2 Pam Pan2 Pan3 Pank2 Panx1 Paox Paqr3 Paqr4 Paqr5 Paqr8 Pard3 Pard6b Parl Parn Parp11 Parp12 Parp2 Parp3
Parp4 Parpbp Pars2 Parva Parvb Pask Pate2 Patz1 Pax3 Pax8 Pax9 Pbk Pbld1 Pbld2 Pbrm1 Pbx1 Pcbd2 Pcbp1 Pcbp2 Pcbp3 Pcdh10 Pcdh18 Pcdhgc3 Pcf11 Pcgf1
Pcgf3 Pcgf5 Pcgf6 Pcif1 Pclaf Pcm1 Pcmt1 Pcna Pcnp Pcnx1 Pcnx2 Pcnx3 Pcnx4 Pcolce Pcolce2 Pcsk7 Pcx Pcyox1 Pcyox1l Pcyt1a Pcyt1b Pcyt2 Pdap1 Pdcd10 Pdcd11
Pdcd2l Pdcd5 Pdcd6 Pdcl3 Pde12 Pde4b Pde4d Pde4dip Pde5a Pde6d Pde8a Pdgfa Pdgfra Pdgfrb Pdha1 Pdhb Pdia6 Pdik1l Pdk1 Pdk4 Pdlim2 Pdlim5 Pdlim7 Pdp1 Pdp2
Pdpk1 Pdpr Pdrg1 Pds5a Pds5b Pdss1 Pdss2 Pdxdc1 Pdxp Pdzd11 Pdzd7 Pdzd8 Pea15a Pear1 Pecr Peg10 Peg12 Peli1 Peli3 Pemt Pepd Per1 Perp Pet117 Pex1
Pex11a Pex11b Pex12 Pex13 Pex16 Pex26 Pex3 Pex5 Pex6 Pfas Pfdn2 Pfdn4 Pfdn5 Pfkfb3 Pfkfb4 Pfkm Pfkp Pgap1 Pgap2 Pgap3 Pgap6 Pgbd5 Pgf Pgghg Pgls
Pgm2 Pgm2l1 Pgpep1 Pgrmc1 Pgrmc2 Pgs1 Phactr4 Phax Phb1 Phb2 Phc3 Pheta1 Pheta2 Phf1 Phf12 Phf13 Phf14 Phf19 Phf20 Phf21b Phf5a Phf7 Phip Phka1 Phkb
Phkg2 Phlda1 Phlda3 Phldb1 Phlpp1 Phlpp2 Phrf1 Phtf2 Phyh Phyhipl Phykpl Pi4k2a Pi4k2b Pias1 Pias3 Pias4 Picalm Pick1 Pidd1 Pierce2 Piezo1 Pif1 Piga Pigb Pigc
Pigf Pigm Pign Pigo Pigq Pigu Pigw Pih1d1 Pik3c3 Pik3ca Pik3cb Pik3ip1 Pik3r1 Pik3r2 Pik3r3 Pik3r5 Pikfyve Pim3 Pimreg Pink1 Pinx1 Pip4k2a Pip4k2b Pip4k2c Pip4p1
Pip5k1a Pip5k1c Pir Pisd Pitpna Pitpnb Pitpnc1 Pitx2 Pjvk Pkdcc Pkig Pkm Pkmyt1 Pkn2 Pkn3 Pknox1 Pknox2 Pkp2 Pla2g12a Pla2g15 Plaa Plag1 Plagl1 Plat Plau
Plaur Plcb3 Plcb4 Plcd3 Plcg2 Plch1 Plcxd1 Plcxd2 Pld1 Pld3 Plec Plekha1 Plekha2 Plekha4 Plekha8 Plekhf1 Plekhf2 Plekhg1 Plekhg2 Plekhg3 Plekhg5 Plekhh3 Plekho2 Plekhs1 Plgrkt
Plin2 Plin3 Plin4 Plin5 Plk1 Plk3 Plk4 Pllp Plod2 Plod3 Plpp2 Plpp3 Plpp6 Pls3 Plscr1 Plscr2 Plscr3 Pltp Plxna2 Plxna3 Plxnb1 Plxnb2 Plxnd1 Pmepa1 Pml
Pmm1 Pmp22 Pmpca Pms2 Pmvk Pnkd Pnkp Pnp Pnpla2 Pnpla3 Pnpla6 Pnpla8 Pnpt1 Pnrc1 Poc1a Poc1b Podnl1 Pofut2 Pogk Poglut1 Poglut3 Pogz Pola1 Polb Pold1
Pold2 Poldip3 Pole Pole2 Pole3 Pole4 Poli Polk Poll Polq Polr1a Polr1b Polr1d Polr1e Polr1f Polr1g Polr2a Polr2b Polr2d Polr2e Polr2h Polr2l Polr2m Polr3a Polr3b
Polr3d Polr3e Polr3f Polr3g Polr3gl Polr3h Polr3k Pomgnt1 Pomgnt2 Pomk Pomp Pomt1 Pon2 Pop4 Pop7 Popdc2 Por Porcn Pou2f1 Pou2f2 Pou6f1 Ppa2 Ppat Ppfia3 Ppia
Ppib Ppif Ppig Ppih Ppil1 Ppil3 Ppil4 Ppm1a Ppm1b Ppm1g Ppm1h Ppm1j Ppm1l Ppm1m Ppme1 Ppp1cb Ppp1cc Ppp1r12a Ppp1r12b Ppp1r13l Ppp1r14a Ppp1r14b Ppp1r15b Ppp1r16a Ppp1r2
Ppp1r35 Ppp1r37 Ppp1r3d Ppp1r3e Ppp1r7 Ppp1r8 Ppp1r9a Ppp1r9b Ppp2ca Ppp2cb Ppp2r1a Ppp2r1b Ppp2r2a Ppp2r3a Ppp2r3d Ppp2r5a Ppp2r5b Ppp2r5e Ppp3ca Ppp3cb Ppp3r1 Ppp4c Ppp4r1 Ppp4r4 Ppp6r1
Pprc1 Ppt1 Pptc7 Pqbp1 Pradc1 Praf2 Prc1 Prcc Prcp Prdm10 Prdm15 Prdm2 Prdm4 Prdm5 Prdx1 Prdx2 Prdx3 Prdx4 Prdx6 Prelid1 Prelid2 Prelid3b Prep Prepl Prex1
Prickle1 Prickle2 Prickle4 Prim2 Primpol Prkaa2 Prkab1 Prkab2 Prkaca Prkacb Prkag1 Prkag2 Prkar1a Prkar1b Prkar2a Prkar2b Prkca Prkcd Prkce Prkci Prkcz Prkd1 Prkg2 Prkn Prkra
Prkx Prl6a1 Prmt7 Prn Prnp Proc Proca1 Procr Prokr1 Prokr2 Pros1 Proser1 Prpf19 Prpf38a Prpf4 Prpf40a Prpf40b Prpf6 Prpsap1 Prpsap2 Prr13 Prr14l Prr5 Prr5l Prrc1
Prrg1 Prrg2 Prrx1 Prrx2 Prss16 Prss23 Prss36 Prtn3 Prune1 Prune2 Prx Psap Psd3 Psen1 Psen2 Psip1 Pskh1 Psma1 Psma7 Psmb1 Psmb7 Psmc1 Psmc2 Psmc4 Psmc6
Psmd11 Psmd2 Psmd3 Psmd5 Psmd7 Psmd8 Psmd9 Psme2 Psme3ip1 Psmf1 Psmg2 Psmg3 Psph Psrc1 Pstpip2 Ptbp1 Ptbp2 Ptbp3 Ptcd1 Ptcd3 Ptch1 Ptdss2 Pten Pter Ptger1
Ptger4 Ptges2 Ptges3 Ptges3l Ptgr1 Ptgr3 Pth1r Ptk2 Ptk2b Ptma Ptms Ptn Ptov1 Ptpa Ptpdc1 Ptpn1 Ptpn11 Ptpn13 Ptpn14 Ptpn18 Ptpn21 Ptpn23 Ptpn3 Ptpn4 Ptpn9
Ptpra Ptprj Ptprk Ptprn2 Ptprq Ptprs Ptprz1 Ptrh1 Pttg1 Pttg1ip Ptx3 Pum2 Pum3 Purb Purg Pus1 Pus10 Pus7 Pus7l Pusl1 Pvr Pwp2 Pwwp2a Pwwp2b Pwwp3a
Pwwp3b Pxdc1 Pxdn Pxk Pxmp2 Pxn Pycr1 Pycr3 Pygb Pygo1 Pygo2 Pym1 Pyroxd1 Qars1 Qdpr Qki Qpctl Qrfp Qrich1 Qsox1 Qsox2 Qtman Qtrt1 Qtrt2 R3hcc1
R3hcc1l Rab10 Rab11a Rab11fip1 Rab11fip2 Rab11fip4 Rab11fip5 Rab12 Rab13 Rab14 Rab1a Rab1b Rab20 Rab21 Rab22a Rab23 Rab24 Rab28 Rab2a Rab31 Rab39a Rab3a Rab3d Rab3il1 Rab3ip
Rab40b Rab4b Rab5a Rab5c Rab5if Rab6a Rab8a Rab8b Rab9 Rabac1 Rabep2 Rabgap1 Rabgap1l Rabgef1 Rabggta Rabggtb Rabif Rabl3 Rac1 Rad18 Rad21 Rad23a Rad51ap1 Rad51b Rad54b
Rad54l Rad54l2 Radil Radx Raf1 Rai1 Rai14 Rala Ralbp1 Ralgapa1 Ralgds Ralgps1 Raly Ramac Ran Ranbp17 Ranbp2 Ranbp6 Ranbp9 Rangap1 Rangrf Rap1b Rap1gap Rap1gds1 Rap2a
Rap2c Rapgef1 Rapgef2 Rapgef3 Rapgef6 Raph1 Rara Rarg Rasa1 Rasa2 Rasa3 Rasa4 Rasal2 Rasd1 Rasd2 Rasgrp2 Rassf1 Rassf3 Rassf5 Rassf7 Rb1 Rb1cc1 Rbbp5 Rbbp6 Rbbp8
Rbfa Rbfox2 Rbis Rbks Rbl1 Rbl2 Rbm10 Rbm11 Rbm12 Rbm14 Rbm15 Rbm15b Rbm19 Rbm22 Rbm25 Rbm27 Rbm3 Rbm33 Rbm34 Rbm38 Rbm39 Rbm4 Rbm42 Rbm43 Rbm48
Rbm4b Rbm8a Rbms1 Rbms2 Rbpj Rbpms2 Rbsn Rbx1 Rc3h1 Rcan1 Rcan2 Rcc1 Rcc2 Rce1 Rchy1 Rcl1 Rcn1 Rcn2 Rcor1 Rcor2 Rcor3 Rdh10 Rdh11 Rdh13 Rdh14
Rdm1 Rdx Recql Recql4 Recql5 Reep5 Rela Relb Relch Rell1 Rell2 Renbp Repin1 Reps1 Rer1 Retreg1 Retreg2 Retsat Rev1 Rev3l Rex1bd Rexo1 Rexo2 Rexo5 Rfc1
Rfc2 Rfesd Rffl Rfk Rfng Rftn1 Rfx2 Rfx3 Rfx7 Rfxank Rfxap Rgcc Rgl1 Rgp1 Rgs12 Rgs19 Rgs2 Rgs9bp Rhbdd2 Rhbdd3 Rhbdf1 Rhbdf2 Rhd Rheb Rhebl1
Rhoa Rhob Rhobtb1 Rhobtb3 Rhoc Rhod Rhof Rhoq Rhot2 Rhou Rhov Rhpn2 Ric8a Ric8b Rictor Rilp Rimbp2 Rims3 Rin1 Rint1 Riok1 Riok3 Riox1 Riox2 Ripk1
Ripk2 Ripk3 Ripor1 Ripply3 Rit1 Rita1 Rlf Rlim Rmc1 Rmdn3 Rmi1 Rmnd1 Rmp64 Rnase4 Rnaseh2a Rnaseh2b Rnaset2a Rnaset2b Rnd1 Rnd2 Rnd3 Rnf103 Rnf111 Rnf113a1 Rnf114
Rnf121 Rnf122 Rnf123 Rnf128 Rnf13 Rnf138 Rnf14 Rnf141 Rnf146 Rnf149 Rnf157 Rnf166 Rnf168 Rnf169 Rnf170 Rnf183 Rnf185 Rnf187 Rnf19a Rnf213 Rnf214 Rnf216 Rnf220 Rnf25 Rnf31
Rnf32 Rnf34 Rnf38 Rnf4 Rnf40 Rnf44 Rnf6 Rnft1 Rnft2 Rngtt Rnh1 Rnmt Rnpc3 Rnpep Rnpepl1 Ro60 Robo3 Rock2 Rom1 Ropn1l Ror2 Rora Rp2 Rp9 Rpa1
Rpa3 Rpf1 Rpgrip1l Rpia Rpl10 Rpl12 Rpl13 Rpl13a Rpl14 Rpl15 Rpl18 Rpl21 Rpl22 Rpl22l1 Rpl23 Rpl24 Rpl27 Rpl29 Rpl3 Rpl31 Rpl32 Rpl35 Rpl35a Rpl36 Rpl36a
Rpl37 Rpl38 Rpl41 Rpl5 Rpl7a Rpl8 Rplp2 Rpn1 Rpp25l Rpp30 Rpp38 Rpp40 Rprd1a Rps11 Rps12 Rps14 Rps15 Rps15a Rps16 Rps19 Rps19bp1 Rps20 Rps23 Rps26 Rps27a
Rps27l Rps3 Rps3a1 Rps4x Rps5 Rps6 Rps6ka1 Rps6ka2 Rps6ka3 Rps6ka4 Rps6ka6 Rps6kc1 Rps7 Rps8 Rps9 Rptor Rpusd1 Rpusd4 Rrad Rras Rras2 Rrbp1 Rreb1 Rrm1 Rrm2
Rrp7a Rrp8 Rrp9 Rsbn1l Rsf1 Rsl1d1 Rsph3a Rsph3b Rspry1 Rsrc1 Rsrc2 Rsrp1 Rsu1 Rtf1 Rtf2 Rtkn Rtkn2 Rtl8b Rtn3 Rtn4 Rtn4rl1 Rtraf Rufy4 Rundc1 Rundc3b
Runx2 Rusc1 Rusc2 Ruvbl2 Rwdd1 Rwdd3 Rwdd4a Rxfp1 Rxra Rxylt1 S100a1 S100a10 S100a4 S100a6 S1pr1 S1pr3 Saal1 Sack1d Sack1h Sacs Samd1 Samd10 Samd14 Samd4 Samd8
Samd9l Sanbr Sap30 Sap30bp Sar1a Sar1b Saraf Sardh Sarm1 Sars1 Sart1 Sart3 Sass6 Sat1 Satb1 Sav1 Saxo6 Sbds Sbf1 Sbf2 Sbk1 Sbk2 Sbno1 Sbno2 Scaf1
Scaf4 Scamp1 Scamp2 Scap Scarb2 Sccpdh Scd4 Scfd1 Scgb1b24 Schip1 Scmh1 Scn2a Scn3b Sco1 Sco2 Scp2 Scrib Scrn1 Scrn3 Scrt1 Scyl1 Sdad1 Sdc1 Sdc4 Sdcbp
Sde2 Sdf2l1 Sdhaf2 Sdhaf3 Sdhaf4 Sec11a Sec13 Sec14l1 Sec14l5 Sec16a Sec22b Sec22c Sec23a Sec23ip Sec24a Sec24b Sec24d Sec31a Sec61a1 Sec61b Sec61bl Sec61g Sec63 Secisbp2 Secisbp2l
Seh1l Selenoi Selenok Selenon Selenoo Selenos Selenow Sema3b Sema3c Sema5a Sema6a Sema6b Sema6c Sema7a Senp1 Senp3 Senp5 Senp6 Senp8 Sephs1 Septin10 Septin11 Septin2 Septin5 Septin6
Septin7 Septin8 Septin9 Serac1 Serbp1 Sergef Serhl Serinc1 Serinc3 Serinc4 Serinc5 Serp1 Serpinb1a Serpinb6a Serpinb6b Serpinb6c Serpinb9b Serpine1 Serpinh1 Serpini1 Sertad1 Sertad2 Sertad4 Sesn1 Sesn2
Set Setd2 Setd3 Setd6 Setd7 Setmar Setx Sez6 Sez6l2 Sf1 Sf3a1 Sf3a3 Sf3b1 Sf3b2 Sf3b4 Sf3b6 Sfmbt1 Sfr1 Sfrp1 Sfswap Sft2d1 Sft2d2 Sfxn3 Sgcb Sgce
Sgk1 Sgk3 Sgms1 Sgms2 Sgo1 Sgo2 Sgpl1 Sgta Sgtb Sh2b2 Sh2b3 Sh2d1b1 Sh2d3c Sh2d5 Sh3bgrl2 Sh3bp1 Sh3bp5 Sh3d19 Sh3gl1 Sh3glb1 Sh3kbp1 Sh3pxd2a Sh3pxd2b Sh3rf1 Sh3rf3
Sh3tc1 Shank2 Shb Shc1 Shf Shisa4 Shisa5 Shmt1 Shoc2 Shox2 Shroom2 Shroom3 Siae Sidt2 Sigmar1 Sik2 Sike1 Sinhcaf Sipa1 Sipa1l1 Sipa1l3 Sir2l1 Siral2 Sirpa Sirt1
Sirt2 Sirt6 Sirt7 Siva1 Six1 Six2 Six4 Six5 Ska1 Ski Skic3 Skic8 Skida1 Skil Skp2 Slain2 Slbp Slc11a2 Slc12a2 Slc12a4 Slc12a5 Slc12a6 Slc12a7 Slc13a5 Slc15a3
Slc15a4 Slc16a1 Slc16a10 Slc16a3 Slc16a6 Slc17a5 Slc17a7 Slc18b1 Slc19a1 Slc19a2 Slc1a2 Slc1a4 Slc20a1 Slc22a15 Slc22a23 Slc25a12 Slc25a13 Slc25a14 Slc25a16 Slc25a20 Slc25a22 Slc25a23 Slc25a25 Slc25a26 Slc25a27
Slc25a28 Slc25a29 Slc25a3 Slc25a32 Slc25a35 Slc25a36 Slc25a39 Slc25a4 Slc25a40 Slc25a42 Slc25a46 Slc25a5 Slc25a51 Slc26a6 Slc27a3 Slc27a4 Slc29a1 Slc29a3 Slc2a1 Slc2a10 Slc30a1 Slc30a4 Slc30a5 Slc30a6 Slc30a9
Slc31a2 Slc35a2 Slc35a4 Slc35b1 Slc35b2 Slc35b3 Slc35b4 Slc35c1 Slc35d1 Slc35e1 Slc35e3 Slc35f6 Slc35g1 Slc35h1 Slc37a2 Slc38a10 Slc38a12 Slc38a2 Slc38a6 Slc38a7 Slc39a11 Slc39a13 Slc39a3 Slc39a6 Slc39a8
Slc3a2 Slc40a1 Slc41a2 Slc41a3 Slc43a1 Slc44a1 Slc45a4 Slc48a1 Slc49a4 Slc4a11 Slc4a2 Slc4a3 Slc4a8 Slc52a2 Slc5a3 Slc5a6 Slc60a1 Slc60a2b Slc61a1 Slc66a2 Slc66a3 Slc67a2 Slc68a1 Slc68a2 Slc6a6
Slc6a9 Slc71a2 Slc72a1 Slc7a1 Slc7a2 Slc7a6 Slc7a6os Slc8b1 Slc9a1 Slc9a5 Slc9a6 Slc9a8 Slc9d1 Slco5a1 Slit2 Slu7 Smad2 Smad3 Smad4 Smad6 Smad7 Smap1 Smarca4 Smarcal1 Smarcc1
Smarcc2 Smarcd1 Smarcd3 Smc1a Smc2 Smc3 Smc5 Smc6 Smchd1 Smdt1 Smg1 Smg5 Smg7 Smim12 Smim13 Smim14 Smim15 Smim19 Smim3 Smim30 Smim7 Smim8 Smndc1 Smox Smpd1
Smpd3 Smpd4 Smpd5 Smpdl3b Smpx Sms Smtn Smtnl2 Smurf1 Smyd2 Smyd3 Smyd4 Smyd5 Snai2 Snai3 Snap29 Snap47 Snapc2 Snapc3 Snapc4 Snapc5 Snd1 Snf8 Snip1 Snn
Snrk Snrnp200 Snrnp27 Snrnp48 Snrnp70 Snrpa1 Snrpb Snrpb2 Snrpd2 Snrpd3 Snrpf Snta1 Sntb2 Snu13 Snx1 Snx11 Snx12 Snx14 Snx15 Snx16 Snx17 Snx18 Snx19 Snx21 Snx22
Snx25 Snx29 Snx3 Snx6 Snx8 Soat1 Socs2 Socs3 Socs4 Socs5 Socs6 Sod1 Sod2 Son Sort1 Sos2 Sowahc Sox12 Sox18 Sox8 Sp1 Sp3 Sp4 Sp6 Spa17
Spaca6 Spaca9 Spag1 Spag5 Spag9 Spast Spata1 Spata13 Spata2 Spata20 Spata24 Spata2l Spata6 Spata6l Spata7 Spc24 Spc25 Spcs1 Spcs3 Spdya Specc1 Speg Spesp1 Spg11 Sphk1
Sphk2 Spice1 Spidr Spin1 Spindoc Spink10 Spint1 Spire2 Spop Spout1 Spp1 Sppl2b Sppl3 Spr Spred1 Spred2 Spring1 Sprr1a Spry1 Spry2 Spry4 Spryd3 Spryd4 Spryd7 Spsb1
Spsb2 Spsb3 Spsb4 Sptan1 Sptbn1 Sptlc1 Sptssa Spty2d1 Sqle Sqor Sqstm1 Sra1 Srbd1 Src Srcap Srd5a3 Srebf1 Srebf2 Srgap2 Sri Srl Srp19 Srp9 Srpra Srrd
Srrm1 Srrm2 Srrm3 Srrt Srsf11 Srsf2 Srsf3 Srsf5 Srsf9 Ss18 Ss18l1 Ss18l2 Ssb Ssbp1 Ssbp2 Ssbp3 Ssc4d Ssc5d Ssh1 Ssh2 Ssh3 Ssmem1 Ssna1 Ssr1 Ssr2
Ssr4 Ssrp1 Ssu72 Ssx2ip Ssxa1 St14 St3gal2 St3gal4 St3gal5 St3gal6 St6gal1 St6galnac3 St6galnac4 St6galnac6 St7l Stab2 Stag1 Stag3 Stam Stambp Stambpl1 Stard13 Stard3nl Stard4 Stard5
Stard6 Stard7 Stard9 Stat3 Stau1 Stau2 Stbd1 Steap1 Steap3 Stim1 Stim2 Stip1 Stk11 Stk11ip Stk16 Stk17b Stk25 Stk3 Stk32c Stk36 Stk39 Stk4 Stk40 Stkld1 Stmn1
Stn1 Stom Stoml1 Stoml2 Ston1 Ston2 Stox1 Stradb Stt3a Stub1 Stx11 Stx12 Stx16 Stx17 Stx18 Stx1a Stx4a Stx6 Stx7 Stxbp2 Stxbp3 Stxbp5 Stxbp5l Styk1 Styx
Styxl1 Sub1 Suco Sufu Sugct Sugp1 Sugp2 Sugt1 Sumf1 Sumf2 Sumo1 Sumo2 Sumo3 Sun1 Suox Supt16 Supt20 Supt3 Supt6 Surf4 Surf6 Susd6 Suv39h1 Suv39h2 Svep1
Svil Svip Swt1 Syde1 Syde2 Sympk Syn1 Syn3 Syncrip Syndig1l Syne2 Syne3 Syngap1 Syngr2 Syngr3 Syngr4 Synj1 Synj2 Synpo Synpo2 Synrg Sypl1 Syt1 Syt11 Syt2
Syt7 Tab1 Tab2 Tab3 Taco1 Tada1 Tada2a Tada2b Tada3 Taf1 Taf10 Taf13 Taf1b Taf1d Taf3 Taf4 Taf4b Taf5 Taf5l Taf6 Taf6l Taf8 Tagln Tagln2 Taldo1
Tamalin Tamm41 Tanc2 Tango6 Taok2 Taok3 Tars2 Tars3 Tas1r1 Tasp1 Tatdn3 Tax1bp1 Taz Tbc1d10a Tbc1d10b Tbc1d13 Tbc1d14 Tbc1d15 Tbc1d19 Tbc1d2 Tbc1d20 Tbc1d22b Tbc1d23 Tbc1d24 Tbc1d31
Tbc1d32 Tbc1d4 Tbc1d5 Tbc1d7 Tbc1d8b Tbc1d9b Tbca Tbcc Tbcd Tbcel Tbck Tbk1 Tbl1x Tbp Tbpl1 Tbrg1 Tbrg4 Tbx15 Tbx18 Tbx20 Tcaf1 Tcea1 Tcea2 Tceal8 Tceal9
Tceanc Tcerg1 Tcf12 Tcf3 Tcf4 Tcirg1 Tcof1 Tcp1 Tcp11l2 Tcta Tcte2 Tdp1 Tdrd3 Tdrd9 Tdrkh Tdrp Tead2 Tec Tecpr1 Tecpr2 Tecr Tef Tent2 Tent4a Tent5a
Tent5b Terf2ip Tert Tes Tesc Tesk1 Tet3 Tex10 Tex2 Tex26 Tex261 Tex264 Tex30 Tfap4 Tfb1m Tfb2m Tfcp2 Tfcp2l1 Tfdp1 Tfdp2 Tfe3 Tfeb Tfip11 Tfr2 Tfrc
Tgds Tgfb1i1 Tgfb3 Tgfbr1 Tgfbr2 Tgfbr3 Tgif1 Tgif2 Tgm2 Thada Thap1 Thap11 Thap12 Thap3 Thbs1 Thbs3 Them4 Them6 Themis2 Themis3 Thg1l Thnsl1 Thoc1 Thoc2 Thoc6
Thra Thrap3 Thsd1 Thumpd1 Thumpd3 Thyn1 Tial1 Tiam1 Tiam2 Ticam1 Ticrr Tigar Tigd3 Tigit Timeless Timm10b Timm17b Timm21 Timm22 Timm50 Timm8a1 Timmdc1 Timp1 Timp2 Timp3
Tiparp Tiprl Tirap Tjp1 Tk1 Tkt Tlcd1 Tlcd2 Tlcd3a Tlcd4 Tle1 Tle2 Tle3 Tle4 Tle6 Tlk2 Tln1 Tlnrd1 Tlx2 Tm2d3 Tm4sf1 Tm7sf2 Tm9sf1 Tm9sf3 Tma16
Tma7 Tmbim1 Tmbim4 Tmc6 Tmc8 Tmcc1 Tmcc2 Tmcc3 Tmco1 Tmco6 Tmed2 Tmed3 Tmed7 Tmeff1 Tmeff2 Tmem101 Tmem11 Tmem115 Tmem116 Tmem119 Tmem120b Tmem123 Tmem127 Tmem131 Tmem132a
Tmem143 Tmem14c Tmem161b Tmem164 Tmem167 Tmem167b Tmem168 Tmem169 Tmem175 Tmem176a Tmem176b Tmem177 Tmem179b Tmem183a Tmem184b Tmem184c Tmem191 Tmem192 Tmem198 Tmem200a Tmem200b Tmem203 Tmem208 Tmem209 Tmem216
Tmem217 Tmem219 Tmem220 Tmem221 Tmem223 Tmem237 Tmem238 Tmem242 Tmem243 Tmem245 Tmem248 Tmem25 Tmem256 Tmem267 Tmem33 Tmem35b Tmem38a Tmem39a Tmem41b Tmem43 Tmem47 Tmem50a Tmem52 Tmem53 Tmem60
Tmem62 Tmem63a Tmem63b Tmem65 Tmem74 Tmem74b Tmem79 Tmem87b Tmem8b Tmem94 Tmem97 Tmem9b Tmf1 Tmie Tmod1 Tmod3 Tmpo Tmprss11b Tmsb10 Tmsb4x Tmt1a2 Tmtc2 Tmtc4 Tmub1 Tmub2
Tmx2 Tmx3 Tmx4 Tnfaip1 Tnfaip2 Tnfaip3 Tnfaip8 Tnfaip8l1 Tnfrsf10b Tnfrsf11a Tnfrsf12a Tnfrsf13c Tnfrsf14 Tnfrsf1a Tnfrsf1b Tnfrsf21 Tnfrsf22 Tnfsf12 Tnfsf18 Tnfsf9 Tnfsfm13 Tnip1 Tnip2 Tnk2 Tnks
Tnks2 Tnni1 Tnnt1 Tnpo1 Tnpo3 Tnrc18 Tnrc6a Tnrc6b Tnrc6c Tns1 Tns3 Tob1 Tob2 Toe1 Togaram1 Tollip Tom1 Tom1l1 Tom1l2 Tomm22 Tomm40 Tomm5 Tomm6 Tomm7 Top1mt
Top3b Top6bl Topbp1 Tor1a Tor1aip1 Tor1aip2 Tor1b Tor2a Tor3a Tor4a Tpbg Tpcn1 Tpd52 Tpgs2 Tph2 Tpk1 Tpm1 Tpm2 Tpm3 Tpm4 Tpmt Tppp Tppp3 Tpr Tpra1
Tprg1l Tprn Tpsg1 Tpst1 Tpst2 Tpt1 Tra2a Tra2b Trabd Trabd2b Tradd Traf1 Traf4 Traf6 Trafd1 Traip Trak2 Tram1 Tram1l1 Tram2 Trap1 Trappc10 Trappc11 Trappc3 Trappc3l
Trappc5 Trappc6b Trappc8 Trappc9 Trex1 Trhr Triap1 Trib1 Trib2 Trib3 Trim13 Trim16 Trim2 Trim27 Trim28 Trim3 Trim36 Trim44 Trim47 Trim59 Trim6 Trim67 Trim68 Trim7 Trim8
Trio Triobp Trip10 Trip12 Trip13 Trip4 Trip6 Trir Trmt1 Trmt10b Trmt11 Trmt13 Trmt1l Trmt44 Trmt5 Trnau1ap Trnt1 Trp53bp2 Trp53i13 Trp53inp1 Trp53rka Trp53rkb Trpc4ap Trpm1 Trpm7
Trps1 Trpt1 Trrap Trub2 Tsc1 Tsc2 Tsc22d1 Tsc22d4 Tsen15 Tsen2 Tsen34 Tsen54 Tsfm Tsg101 Tsga10 Tshz1 Tsku Tspan1 Tspan14 Tspan15 Tspan2 Tspan31 Tspan4 Tspan9 Tspo
Tspyl1 Tspyl2 Tspyl3 Tssk6 Tst Tstd2 Ttbk1 Ttbk2 Ttc13 Ttc14 Ttc16 Ttc19 Ttc21a Ttc21b Ttc33 Ttc38 Ttc39a Ttc4 Ttc41 Ttc7 Ttc8 Ttc9c Ttf2 Tti2 Ttk
Ttll1 Ttll12 Ttll13 Ttpal Ttyh2 Tuba1b Tuba1c Tuba4a Tubb2a Tubb3 Tubb4b Tubb6 Tubgcp2 Tuft1 Tulp3 Tusc1 Tusc2 Tusc3 Tut1 Tut7 Tvp23a Twf1 Twf2 Twsg1 Txlnb
Txn1 Txndc11 Txndc12 Txndc16 Txndc17 Txndc5 Txndc9 Txnip Txnl1 Txnl4a Txnl4b Txnrd1 Txnrd3 Tyro3 Tyw1 Tyw3 U2af1 U2af2 U2surp Uaca Uap1 Uap1l1 Uba1 Uba3 Uba5
Uba52 Uba6 Uba7 Ubac1 Ubac2 Ubap1 Ubash3b Ubb Ubc Ube2a Ube2c Ube2d1 Ube2d2a Ube2d3 Ube2e1 Ube2f Ube2g1 Ube2g2 Ube2n Ube2o Ube2q1 Ube2q2 Ube2s Ube2w Ube2z
Ube3a Ube3b Ube4a Ubiad1 Ubl3 Ubl4a Ubl5 Ubl7 Ublcp1 Ubn1 Ubox5 Ubp1 Ubqln2 Ubqln4 Ubr1 Ubr2 Ubr3 Ubr4 Ubr7 Ubtd1 Ubtd2 Ubxn1 Ubxn2b Ubxn4 Ubxn6
Ubxn7 Uchl1 Uchl5 Uck2 Ucp2 Uevld Ufl1 Ugcg Ugdh Uggt1 Ugp2 Uhmk1 Uhrf1 Uhrf2 Uimc1 Ulbp1 Ulk1 Ulk2 Ulk3 Umad1 Umps Unc119 Unc13a Unc45a Unc50
Unc5b Unkl Upf3a Upk3bl Uprt Uqcc1 Uqcc2 Uqcc3 Uqcc4 Uqcc6 Uqcrc1 Uqcrc2 Uqcrfs1 Uqcrq Urb1 Urb2 Urgcp Urm1 Urod Usb1 Use1 Usf1 Usf2 Usf3 Ush1g
Ushbp1 Uso1 Usp1 Usp10 Usp12 Usp15 Usp18 Usp19 Usp2 Usp20 Usp21 Usp22 Usp25 Usp27x Usp28 Usp3 Usp30 Usp31 Usp32 Usp33 Usp34 Usp36 Usp37 Usp38 Usp39
Usp4 Usp40 Usp42 Usp43 Usp47 Usp6nl Uspl1 Ust Utp15 Utp18 Utp23 Utp25 Utp3 Uvrag Uvssa Vac14 Vamp1 Vamp2 Vamp5 Vangl1 Vangl2 Vapa Vash2 Vasn Vasp
Vat1 Vav2 Vax2 Vcam1 Vcan Vcf1 Vcp Vcpip1 Vcpkmt Vdac1 Vdac2 Vdr Vegfa Vegfb Vegfd Vezt Vgf Vgll3 Vgll4 Vim Vipas39 Vkorc1l1 Vma22 Vmac Vmn1r64
Vopp1 Vpreb1a Vps11 Vps13d Vps18 Vps26a Vps26b Vps28 Vps35 Vps35l Vps36 Vps37a Vps37b Vps37c Vps45 Vps4a Vps50 Vps51 Vps53 Vps8 Vps9d1 Vrk1 Vrk2 Vrk3 Vsig10
Vsir Vstm5 Vta1 Vti1a Vti1b Vtn Vwa5a Wac Wapl Wars1 Wars2 Wasf2 Washc1 Washc2 Washc3 Washc4 Washc5 Wasl Wbp1l Wbp2 Wbp4 Wdfy1 Wdfy2 Wdfy3 Wdhd1
Wdr1 Wdr11 Wdr13 Wdr17 Wdr18 Wdr24 Wdr25 Wdr26 Wdr31 Wdr33 Wdr35 Wdr36 Wdr37 Wdr4 Wdr41 Wdr43 Wdr44 Wdr45 Wdr45b Wdr48 Wdr53 Wdr55 Wdr59 Wdr6 Wdr62
Wdr7 Wdr70 Wdr74 Wdr75 Wdr76 Wdr77 Wdr83 Wdr89 Wdr93 Wdtc1 Wee1 Wif1 Wipf2 Wipi1 Wipi2 Wiz Wls Wnk1 Wnt4 Wnt9a Wrn Wsb2 Wtap Wwc1 Wwc2
Wwox Wwp1 Wwp2 Wwtr1 Xaf1 Xbp1 Xiap Xkr8 Xndc1 Xntrpc Xpc Xpnpep1 Xpo1 Xpo6 Xpot Xrcc3 Xrcc4 Xrcc6 Xrn1 Xrn2 Xtbd1 Xxylt1 Xylb Xylt1 Xylt2
Yae1d1 Yap1 Yars2 Ydjc Yeats4 Yes1 Yif1a Yif1b Yipf2 Yipf4 Yipf6 Yju2 Ylpm1 Yme1l1 Ypel1 Ypel4 Ypel5 Ythdc1 Ythdf1 Ythdf3 Ywhag Ywhah Ywhaq Ywhaz Yy2
Zbed3 Zbed4 Zbtb10 Zbtb11 Zbtb18 Zbtb20 Zbtb24 Zbtb26 Zbtb3 Zbtb33 Zbtb34 Zbtb35 Zbtb37 Zbtb39 Zbtb40 Zbtb42 Zbtb43 Zbtb44 Zbtb46 Zbtb47 Zbtb49 Zbtb5 Zbtb6 Zbtb7a Zbtb7b
Zbtb7c Zbtb9 Zc2hc1a Zc2hc1c Zc3h10 Zc3h12a Zc3h13 Zc3h14 Zc3h15 Zc3h4 Zc3h6 Zc3h7a Zc3hav1 Zc3hc1 Zcchc10 Zcchc14 Zcchc2 Zcchc24 Zcchc4 Zcchc8 Zdhhc12 Zdhhc13 Zdhhc14 Zdhhc16 Zdhhc17
Zdhhc2 Zdhhc21 Zdhhc24 Zdhhc5 Zdhhc6 Zdhhc7 Zdhhc9 Zeb1 Zeb2 Zfand2a Zfand2b Zfand5 Zfas1 Zfhx2 Zfp1003 Zfp101 Zfp106 Zfp11 Zfp113 Zfp12 Zfp142 Zfp143 Zfp180 Zfp184 Zfp185
Zfp189 Zfp212 Zfp213 Zfp217 Zfp219 Zfp229 Zfp24 Zfp248 Zfp26 Zfp260 Zfp266 Zfp273 Zfp276 Zfp28 Zfp300 Zfp316 Zfp319 Zfp322a Zfp326 Zfp334 Zfp335 Zfp341 Zfp346 Zfp354a Zfp36
Zfp365 Zfp367 Zfp36l1 Zfp36l2 Zfp382 Zfp384 Zfp386 Zfp395 Zfp397 Zfp398 Zfp408 Zfp41 Zfp414 Zfp438 Zfp444 Zfp446 Zfp451 Zfp46 Zfp462 Zfp467 Zfp473 Zfp507 Zfp51 Zfp511 Zfp516
Zfp518a Zfp518b Zfp521 Zfp524 Zfp54 Zfp551 Zfp558 Zfp560 Zfp566 Zfp568 Zfp579 Zfp593 Zfp607b Zfp609 Zfp62 Zfp622 Zfp623 Zfp628 Zfp629 Zfp64 Zfp646 Zfp652 Zfp655 Zfp663 Zfp664
Zfp667 Zfp668 Zfp677 Zfp687 Zfp688 Zfp69 Zfp691 Zfp7 Zfp703 Zfp704 Zfp706 Zfp707 Zfp715 Zfp729a Zfp74 Zfp746 Zfp747 Zfp763 Zfp764 Zfp764l1 Zfp768 Zfp771 Zfp777 Zfp787 Zfp791
Zfp800 Zfp809 Zfp82 Zfp821 Zfp825 Zfp830 Zfp839 Zfp846 Zfp865 Zfp867 Zfp868 Zfp871 Zfp90 Zfp91 Zfp935 Zfp946 Zfp948 Zfp949 Zfp956 Zfp960 Zfp963 Zfp971 Zfpl1 Zfpm1 Zfpm2
Zfyve1 Zfyve16 Zfyve19 Zfyve26 Zfyve28 Zgrf1 Zhx1 Zhx2 Zhx3 Zkscan17 Zkscan3 Zmiz2 Zmpste24 Zmym1 Zmym3 Zmym4 Zmym6 Zmynd19 Znfx1 Zng1 Znhit1 Znhit2 Znrd2 Znrf3 Zpr1
Zrsr2 Zrsr2-ps1 Zscan12 Zscan2 Zscan21 Zswim3 Zswim4 Zswim7 Zswim8 Zswim9 Zup1 Zwint Zxdc Zyg11b Zzef1

Transcription factor: Klf3 (Kruppel-like transcription factor 3 (basic))
